Disease: Desquamation of skin soon after birth
Species: Homo sapiens
Database: DisGeNET, all sources
UMLS: C1842714
Class: Finding

Score 0.1 to 0.3 (14):
- ADA (adenosine deaminase)
- BTD (biotinidase)
- GBA1 (glucosylceramidase beta 1)
- HLCS (holocarboxylase synthetase)
- IL2RG (interleukin 2 receptor subunit gamma)
- IL7R (interleukin 7 receptor)
- LIG4 (DNA ligase 4)
- RAG1 (recombination activating 1)
- RAG2 (recombination activating 2)
- RMRP (RNA component of mitochondrial RNA processing endoribonuclease)
- TGM1 (transglutaminase 1)
- SLC27A4 (solute carrier family 27 member 4)
- CHD7 (chromodomain helicase DNA binding protein 7)
- DCLRE1C (DNA cross-link repair 1C)
